Organism: Homo sapiens
Source: Enrichr library lncHUB lncRNA Co-Expression
Set type: genes whose expression correlates most with the named gene across public RNA-seq samples
Resource: https://amp.pharm.mssm.edu/lnchub/

Genes (100):
ACTR3C, ZNF483, RGPD5, OTUD3, NCR3LG1, TYW5, ELOA3BP, OR51M1, TMC5, POTEG, TAS2R30, BIRC6, OR5P3, ZNF91, CATSPERB, SPDYE16, OR12D2, ZNF782, ELOA3P, RBM15, ZNF460, RC3H1, ZFAND2A, OR51B6, ADAM20,
CHD2, OR2D2, ANKRD36C, RGPD6, SPATA31G1, ETDC, OR2D3, BLTP1, SPMIP11, OR2A2, ANKRD36, KCNRG, USP17L7, USF3, NFAT5, INO80D, SPDYE21, ANKRD36B, GJA9, GPR52, CCDC144A, ZBTB20, ZNF407, ASH1L, PRSS48,
NLRP5, SPDYE2B, OR51C1, OR1B1, TAS2R3, OR11H1, ZNF236, PBOV1, ZNF841, PHC3, SPATA12, KMT2C, SPDYE2, OR51I2, OR1L6, HSPA6, EXPH5, OR52H1, ZNF587B, TNRC6B, OCLM, BACE2, LPP, PDE4D, TAS2R31,
TNFSF15, ELOA2, UBN2, NEBL, CDR1, STX17, TAS2R13, SHPRH, OR52B6, POTEM, BTBD18, OR11H12, DIP2C-AS1, GDAP2, ELOA3DP, OR1L4, POU5F2, SPMIP2, ANKRD61, ZNF852, ALMS1, PLCZ1, LCOR, ELK4, SPATA6L

Set: BACE2-IT1
